Organism: Homo sapiens
Source: Harmonizome dataset GO Molecular Function Annotations 2015
Set type: molecular function

Genes (15):
- ACP5 (acid phosphatase 5, tartrate resistant)
- ALKBH1 (alkB homolog 1, histone H2A dioxygenase)
- ALKBH2 (alkB homolog 2, alpha-ketoglutarate dependent dioxygenase)
- ALKBH3 (alkB homolog 3, alpha-ketoglutarate dependent dioxygenase)
- CDO1 (cysteine dioxygenase type 1)
- DNAJC24 (DnaJ heat shock protein family (Hsp40) member C24)
- EGLN2 (egl-9 family hypoxia inducible factor 2)
- FECH (ferrochelatase)
- FTO (FTO alpha-ketoglutarate dependent dioxygenase)
- FXN (frataxin)
- HAAO (3-hydroxyanthranilate 3,4-dioxygenase)
- HEPH (hephaestin)
- SNCA (synuclein alpha)
- TET2 (tet methylcytosine dioxygenase 2)
- TH (tyrosine hydroxylase)

Set: ferrous iron binding
Interacting selectively and non-covalently with ferrous iron, Fe(II). (Gene Ontology, GO_0008198)
Link: http://amigo.geneontology.org/amigo/term/GO:0008198
